Organism: Sus scrofa
Source: Gene Ontology annotations
Aspect: molecular function
Evidence codes: IBA biological aspect of ancestor; IEA electronic annotation

Genes annotated directly (3):
- NEFL (neurofilament light chain): enables, IBA; IEA
- NEFH (neurofilament heavy chain): enables, IBA
- INA (internexin neuronal intermediate filament protein alpha): enables, IBA; IEA

GO term: structural constituent of postsynaptic intermediate filament cytoskeleton
The action of a molecule that contributes to the structural integrity of a postsynaptic intermediate filament cytoskeleton.
Identifier: GO:0099184
Parent terms: is a structural constituent of cytoskeleton; is a structural constituent of postsynapse
